regulation of blood vessel endothelial cell proliferation involved in sprouting angiogenesis
Homo sapiens, Gene Ontology annotations

Any process that modulates the frequency, rate or extent of blood vessel endothelial cell proliferation involved in sprouting angiogenesis.

Identifier: GO:1903587
Parent terms: is a regulation of endothelial cell proliferation
Regulates: regulates blood vessel endothelial cell proliferation involved in sprouting angiogenesis
Child terms with annotated genes: negative regulation of blood vessel endothelial cell proliferation involved in sprouting angiogenesis (26); positive regulation of blood vessel endothelial cell proliferation involved in sprouting angiogenesis (23)
Aspect: biological process
Evidence codes: NAS non-traceable author statement

Genes annotated directly (1):
- FGF2 (fibroblast growth factor 2): acts upstream of, NAS PMID:24463821

Further genes annotated to more specific terms (48):
AGTR1 APELA APLNR DLL4 FGFBP1 GATA2 HMOX1 IL12A IL12B JCAD MIR101-1 MIR10A MIR10B MIR126 MIR132 MIR146A MIR149 MIR15A MIR15B MIR16-1 MIR193A MIR21 MIR222 MIR2355 MIR23A
MIR24-1 MIR26A1 MIR27A MIR27B MIR29C MIR342 MIR361 MIR410 MIR424 MIR483 MIR487B MIR494 MIR495 MIR497 MIR503 MIRLET7B MMRN2 NGFR NUS1 PDCD10 PPP1R16B THBS1 VEGFA
